# developmental maturation

Organism: Caenorhabditis elegans
Source: Gene Ontology annotations
Aspect: biological process
Evidence codes: IEA electronic annotation

A developmental process, independent of morphogenetic (shape) change, that is required for an anatomical structure, cell or cellular component to attain its fully functional state.

Genes annotated directly (1):
- unc-104 (Kinesin-like protein unc-104): involved in, IEA

Further genes annotated to more specific terms (83):
acy-4, cccp-1, cdk-1, ceh-18, csr-1, cyb-1, cyb-2.1, cyb-2.2, cyb-3, dhc-1, dhhc-4, drh-3, egg-3, egg-4, egg-5, egl-19, ego-1, ekl-1, elli-1, hid-1, ife-1, inx-14, inx-22, irx-1, itr-1,
lep-2, lin-28, mbk-2, meg-1, meg-2, meg-3, meg-4, mpk-1, msp-10, msp-113, msp-142, msp-152, msp-19, msp-3, msp-31, msp-32, msp-33, msp-36, msp-38, msp-40, msp-45, msp-49, msp-50, msp-51, msp-53,
msp-55, msp-56, msp-57, msp-59, msp-63, msp-64, msp-65, msp-76, msp-77, msp-78, msp-79, msp-81, npp-10, oig-1, oma-1, oma-2, pgl-1, pptr-1, pptr-2, ric-19, rund-1, sir-2.4, tag-250, tbc-8, unc-2,
unc-55, unc-8, vab-1, vha-10, wee-1.3, Y59E9AR.1, Y59E9AR.7, Y59H11AM.1

Identifier: GO:0021700
Parent terms: is a developmental process
Child terms with annotated genes: synaptic vesicle maturation (2); anatomical structure maturation (82)
